nematode male tail tip morphogenesis (GO:0045138)
Caenorhabditis elegans, WormEnrichr library Coexpression Predicted GO Biological Process 2018

Set type: genes predicted for the term from their co-expression with genes already linked to it

Genes (200):
sqt-3, mig-15, mab-20, toca-1, ftt-2, sfrp-1, egl-44, sdpn-1, unc-3, cdh-3, B0198.3, plx-2, ina-1, elt-3, nhr-25, spc-1, dsh-1, dpy-17, puf-9, let-4, F14B4.1, peb-1, nab-1, cfz-2, grdn-1,
frm-3, mig-10, pmk-3, lam-2, zoo-1, rrc-1, fmi-1, rho-1, bug-1, chd-3, sup-12, efn-4, nsy-1, mps-2, atg-2, set-16, sma-1, apl-1, sax-3, rpm-1, vab-3, F47G4.4, cdh-4, atf-2, bicd-1,
frm-2, zfp-1, shn-1, unc-33, lrch-1, let-413, col-76, R09E10.5, mig-6, twf-2, daf-1, sdn-1, sor-1, ham-2, ceh-6, jac-1, lin-59, madd-2, pkn-1, rgl-1, cst-1, unc-129, syd-2, hsp-3, sec-16A.2,
afd-1, nsy-4, lrk-1, aat-3, vav-1, unc-73, pha-4, unc-70, pdi-2, sup-37, tln-1, efn-2, ptrn-1, unc-53, ceh-20, daf-19, dpy-22, myrf-2, kin-20, daf-3, cwn-1, epg-7, dpy-23, mec-8, cam-1,
syg-2, ldb-1, unc-6, blmp-1, smp-1, hmp-1, cgef-1, lgl-1, lin-66, col-99, crb-1, aqp-2, zfh-2, ajm-1, dgn-1, tsp-14, elks-1, ceh-34, ceh-48, rabr-1, cnt-2, marc-4, F43B10.1, twk-11, tol-1,
zag-1, gid-2, syg-1, R03E9.2, unc-84, pptr-1, atgp-1, elt-6, klc-2, let-526, dlg-1, unc-115, gldi-7, C17H11.6, asd-2, snf-1, eya-1, kal-1, hbl-1, egl-46, ceh-32, coh-1, unc-44, ttx-1, jmjd-3.1,
dpy-27, syd-1, ddr-1, hmr-1, tbx-2, slo-1, epc-1, kpc-1, lin-17, unc-5, alg-1, ptp-3, hst-3.2, cbp-1, gldi-4, egl-30, hlb-1, unc-83, ced-11, magi-1, sup-26, Y67D8C.9, ten-1, ebax-1, col-121,
dys-1, mig-13, gei-4, apb-1, clec-78, aex-3, gap-2, rhgf-2, tag-196, tlp-1, unc-112, sym-2, dep-1, lad-2, let-19, unc-130, uig-1, cwn-2, pros-1, apa-2, sma-9, vab-23, lit-1, lin-39, exc-7
